Set: NCIH1838
Species: Homo sapiens
Database: Harmonizome dataset CCLE Cell Line Gene Mutation Profiles
Description: disease: adenocarcinoma; non-small cell lung cancer (Cell Line Ontology, CLO_0008023)
Set type: cell line
Association: gene-cell line associations by mutation of gene in cell line
Measurement: gene mutation by hybrid capture sequencing

Genes (149):
- CDK16 (cyclin dependent kinase 16)
- MET (MET proto-oncogene, receptor tyrosine kinase)
- PIM1 (Pim-1 proto-oncogene, serine/threonine kinase)
- HSPA1B (heat shock protein family A (Hsp70) member 1B)
- NPM1 (nucleophosmin 1)
- ITPR2 (inositol 1,4,5-trisphosphate receptor type 2)
- ILK (integrin linked kinase)
- PAPPA (pappalysin 1)
- MEF2A (myocyte enhancer factor 2A)
- TCERG1L (transcription elongation regulator 1 like)
- PRKDC (protein kinase, DNA-activated, catalytic subunit)
- MARK1 (microtubule affinity regulating kinase 1)
- MAP3K14 (mitogen-activated protein kinase kinase kinase 14)
- HEPH (hephaestin)
- EDN1 (endothelin 1)
- MAP3K1 (mitogen-activated protein kinase kinase kinase 1)
- SEPTIN9 (septin 9)
- TTN (titin)
- POMK (protein O-mannose kinase)
- MITF (melanocyte inducing transcription factor)
- NCAM1 (neural cell adhesion molecule 1)
- FGFR3 (fibroblast growth factor receptor 3)
- EIF4E (eukaryotic translation initiation factor 4E)
- RECQL4 (RecQ like helicase 4)
- CREB3L2 (cAMP responsive element binding protein 3 like 2)
- BMPR1A (bone morphogenetic protein receptor type 1A)
- LAMA1 (laminin subunit alpha 1)
- SMC2 (structural maintenance of chromosomes 2)
- CNTN5 (contactin 5)
- PDE4DIP (phosphodiesterase 4D interacting protein)
- PTPN1 (protein tyrosine phosphatase non-receptor type 1)
- GRIA3 (glutamate ionotropic receptor AMPA type subunit 3)
- TBX18 (T-box transcription factor 18)
- CASP10 (caspase 10)
- PGR (progesterone receptor)
- NFIA (nuclear factor I A)
- NOVA1 (NOVA alternative splicing regulator 1)
- MCM3AP-AS1 (MCM3AP antisense RNA 1)
- WEE2 (WEE2 oocyte meiosis inhibiting kinase)
- DYRK2 (dual specificity tyrosine phosphorylation regulated kinase 2)
- AFF3 (ALF transcription elongation factor 3)
- EPHA7 (EPH receptor A7)
- GSDME (gasdermin E)
- SDHC (succinate dehydrogenase complex subunit C)
- BMP4 (bone morphogenetic protein 4)
- ZNF521 (zinc finger protein 521)
- COPS5 (COP9 signalosome subunit 5)
- ADAM22 (ADAM metallopeptidase domain 22)
- DST (dystonin)
- AKAP12 (A-kinase anchoring protein 12)
- FCRL4 (Fc receptor like 4)
- UBR5 (ubiquitin protein ligase E3 component n-recognin 5)
- CHD1 (chromodomain helicase DNA binding protein 1)
- TGFB2 (transforming growth factor beta 2)
- ULK3 (unc-51 like kinase 3)
- ACACB (acetyl-CoA carboxylase beta)
- CEP43 (centrosomal protein 43)
- INHBA (inhibin subunit beta A)
- MELK (maternal embryonic leucine zipper kinase)
- MLLT3 (MLLT3 super elongation complex subunit)
- CTNNA2 (catenin alpha 2)
- TGFBR1 (transforming growth factor beta receptor 1)
- STRADA (STE20 related adaptor alpha)
- HNF1A (HNF1 homeobox A)
- UNC13C (unc-13 homolog C)
- SUFU (SUFU negative regulator of hedgehog signaling)
- INPP4B (inositol polyphosphate-4-phosphatase type II B)
- MAPKAPK3 (MAPK activated protein kinase 3)
- TLX1 (T cell leukemia homeobox 1)
- KLK7 (kallikrein related peptidase 7)
- PRKG1 (protein kinase cGMP-dependent 1)
- ACACA (acetyl-CoA carboxylase alpha)
- MAF (MAF bZIP transcription factor)
- ADAMTS2 (ADAM metallopeptidase with thrombospondin type 1 motif 2)
- NR1H2 (nuclear receptor subfamily 1 group H member 2)
- STK25 (serine/threonine kinase 25)
- PDGFRA (platelet derived growth factor receptor alpha)
- BRD2 (bromodomain containing 2)
- CSMD3 (CUB and Sushi multiple domains 3)
- PTPRD (protein tyrosine phosphatase receptor type D)
- TRIB2 (tribbles pseudokinase 2)
- FBN1 (fibrillin 1)
- EPHA5 (EPH receptor A5)
- PGGT1B (protein geranylgeranyltransferase type I subunit beta)
- GRK5 (G protein-coupled receptor kinase 5)
- BCL11A (BCL11 transcription factor A)
- TIAM1 (TIAM Rac1 associated GEF 1)
- TEC (tec protein tyrosine kinase)
- PTPRT (protein tyrosine phosphatase receptor type T)
- LRP2 (LDL receptor related protein 2)
- MYO3B (myosin IIIB)
- RBL2 (RB transcriptional corepressor like 2)
- STK31 (serine/threonine kinase 31)
- CYP1B1 (cytochrome P450 family 1 subfamily B member 1)
- MSH3 (mutS homolog 3)
- ADGRG4 (adhesion G protein-coupled receptor G4)
- FAS (Fas cell surface death receptor)
- ADAM17 (ADAM metallopeptidase domain 17)
- ATM (ATM serine/threonine kinase)
- TPR (translocated promoter region, nuclear basket protein)
- HOXA11 (homeobox A11)
- RAD50 (RAD50 double strand break repair protein)
- YWHAQ (tyrosine 3-monooxygenase/tryptophan 5-monooxygenase activation protein theta)
- RPS6KL1 (ribosomal protein S6 kinase like 1)
- TRPS1 (transcriptional repressor GATA binding 1)
- CNTN1 (contactin 1)
- CACNB2 (calcium voltage-gated channel auxiliary subunit beta 2)
- NCOA3 (nuclear receptor coactivator 3)
- CDK12 (cyclin dependent kinase 12)
- GRIN2A (glutamate ionotropic receptor NMDA type subunit 2A)
- HERC2 (HECT and RLD domain containing E3 ubiquitin protein ligase 2)
- ADAM28 (ADAM metallopeptidase domain 28)
- PAX3 (paired box 3)
- RPS6KA5 (ribosomal protein S6 kinase A5)
- DGKB (diacylglycerol kinase beta)
- TRIO (trio Rho guanine nucleotide exchange factor)
- KAT6B (lysine acetyltransferase 6B)
- CHIC2 (cysteine rich hydrophobic domain 2)
- NF1 (neurofibromin 1)
- MECOM (MDS1 and EVI1 complex locus)
- WNK2 (WNK lysine deficient protein kinase 2)
- GUCY2C (guanylate cyclase 2C)
- DDX10 (DEAD-box helicase 10)
- TP53 (tumor protein p53)
- CD160 (CD160 molecule)
- MAML3 (mastermind like transcriptional coactivator 3)
- CLTCL1 (clathrin heavy chain like 1)
- TET1 (tet methylcytosine dioxygenase 1)
- CNTN6 (contactin 6)
- TMEM123 (transmembrane protein 123)
- TP63 (tumor protein p63)
- BRCA1 (BRCA1 DNA repair associated)
- VEGFC (vascular endothelial growth factor C)
- DNAH8 (dynein axonemal heavy chain 8)
- NEK3 (NIMA related kinase 3)
- PCDH15 (protocadherin related 15)
- HIF1A (hypoxia inducible factor 1 subunit alpha)
- DICER1 (dicer 1, ribonuclease III)
- FLNC (filamin C)
- ATR (ATR checkpoint kinase)
- TTBK1 (tau tubulin kinase 1)
- ALPK2 (alpha kinase 2)
- MAPK11 (mitogen-activated protein kinase 11)
- TNNI3K (TNNI3 interacting kinase)
- NAV3 (neuron navigator 3)
- UNC79 (unc-79 subunit of NALCN channel complex)
- MIEN1 (migration and invasion enhancer 1)
- NUP214 (nucleoporin 214)
- PHF3 (PHD finger protein 3)
